Transcription factor: VSX1 (visual system homeobox 1)
Species: Homo sapiens
Database: ChEA3 tissue library, pancreas
Content: genes co-expressed with the factor in samples of this tissue

Co-expressed genes (300):
DNAAF6 FTH1P21 CIMAP1C GDF5-AS1 RPL30P11 HARBI1 CICP12 RP11-697E2.12 CD300LD RP11-507M3.1 CLLU1 ACOXL RP11-730A19.5 BCAS2P2 UNGP1 RP1-217P22.2 FADS6 XX-CR54.1 NLRP8 RP11-529A4.7 LURAP1 USP29 RP11-401N16.2 FABP2 IARS2P1
PHB1P20 AC079807.3 RPSAP6 RPL35AP3 EEF1B2P1 RPS26P13 RPS11P6 RPL13AP23 AL138479.3 PKD2L1 CTD-2542C24.2 SPESP1 MTND4P30 PNPLA1 RP11-626K17.5 ZNF396 CTD-2126E3.5 SPACA7 FUT2BP CNPY1 GFRAL RANP8 BRDT RPL7AP26 HSD17B13
SMCO3 ZNF962P RPL23AP91 RPL7L1P1 RP11-462B18.1 RP4-675G8.3 RP11-428G5.7 KLF17 USP26 CHRNB3 TRIM60 RPL17P1 FAM197Y3 LRRC37A7P OTUD6A AC004754.3 RAX2 RP11-492D6.3 MANSC4 MTND5P16 LRRC37A11P AMER2 CIBAR1P2 RP11-278C7.1 OR7A5
RP13-580B18.1 CDC42P4 ABRA AC068044.1 KRT18P59 KARS1P3 RPS15AP6 MRPL53P1 SRP68P3 RP11-179H18.5 CHRM5 HMGB1P16 GJD4 NALF1 CFAP141 AC005752.10 RP11-307F22.2 CPLX4 RP11-727F15.14 CYP3A43 RP11-1016B18.1 HERPUD1 GUCY2D ZIM2 HRH4
AC005086.1 ENPP6 FAM186A GOLGA2P8 WBP2P1 AC020983.5 RP11-544A12.5 STK33P1 C10orf95 SLC36A3 MCCD1 TMEM210 VN1R2 OR51E2 CTD-2547L16.3 PES1P2 CCNJP2 SAMD7 RP11-346I3.2 AC025335.1 UOX C16orf46 OR6M1 RP11-223J15.2 DUXAP7
UBE2D1 RP11-2H8.4 PANO1 RP5-859M6.1 RP11-159F24.2 CTD-2272G21.3 OR5BE1P HMGB1P17 PDE6C IGKV1D-17 DNASE2B RP11-478C1.8 RP11-462D18.2 RP11-79L9.2 SPAG11B PRR13P3 TRGVB GARIN6 RPL12P11 PROX2 IGHVII-28-2 RP5-1056L3.3 EDDM3A RP11-534P19.1 MDS2
AL049758.2 RP1-8B22.2 TSGA13 AC016582.2 RP11-266L9.1 RP11-757C15.4 RP11-684B2.3 RP11-5P18.3 HDAC1P2 TRIM51 RP3-323K23.3 RP11-163O19.16 TXNDC8 HSD17B7P1 MTND1P16 DPY19L2P4 CTD-2651B20.4 C2orf80 ROM1 OR6C76 NECAP1P2 RP11-972P1.8 PHB1P1 SALL4P5 PUDPP3
RARRES2P8 KRTAP23-1 LARP7P2 CTD-2552B11.3 RP11-3J11.1 RBMS2P1 RP11-467J12.2 RP5-1068H6.1 OR13D1 MTND6P6 RP11-812D23.1 CTC-523E23.10 RP11-314A15.2 RP1-90J20.14 SDR16C6P RP11-312B18.1 TAF13P2 RP11-208G20.3 RP11-320P11.1 RP11-11M20.2 RPL13AP6 TECRL UBE2Q2P16 KRTAP13-1 RP11-345K20.2
RP11-337C18.4 OSTCP6 AC245015.1 RP11-93M12.1 C16orf82 RP11-339B9.1 TRPM1 RGS17P1 MAGEB18 TRIM53BP CH17-38B12.4 ADAM3A TERF1P5 AC018463.4 DNAAF8 CUL4AP1 PHB1P7 FOXI1 RPL39P38 MCCD1P2 RP11-99A14.1 EIF4E2P2 RHBG RP11-762H8.2 AC087392.1
SELE FMR1NB SRP72P2 RP11-532F6.2 VN1R107P NANOGNB RP3-399J4.2 TSSK1B CTC-429C10.7 AC012454.4 CLCP2 CTB-113I20.1 ART3 RP11-567O18.1 RP11-556O9.3 CCDC181 MTCO1P35 HTR1DP1 DDX4 RP11-586E1.1 APOF RP13-198D9.4 RP5-1059H15.1 PDHA1P1 AL138706.1
CXCL2 RP11-360D2.2 CTB-16J4.1 RP11-574M7.1 RPL7L1P9 RP11-479O9.3 AC015922.7 AC090804.1 APOC1P1 RP11-763B22.3 ARGFXP2 RP11-34P1.1 RP11-115C21.4 VWC2 CFL1P1 DNAJC5G RP11-480N24.4 MIX23P1 WASHC2EP HSFY3P SUCLA2P3 ENPP7P5 RP1-128M12.3 RPL5P30 STPG1
EIF4E1B TERB2 RP1-85D24.3 RP11-295P9.2 LRRN3 SPATA2P1 RP11-24B13.2 TYR GGNBP1 AL360294.1 ASB18 RP11-471L13.3 CFAP206 GRIK1 CTXN2 CBY3 RP1-95L4.3 TSHB STMND1 RP11-111F5.2 MYL10 SEPTIN4 RP11-357G3.2 TPT1P5 SEPTIN7P6
